PMC8446646-Table 9.xlsx-S9C-Table S9C Follow-up Gene Expression Analysis - Random Genes - Broca S Region Versus Wernicke S Region
Homo sapiens, Enrichr library Rummagene signatures

Study: PMC8446646
Set type: gene sets mined from supplementary tables of open-access papers
Resource: https://rummagene.com/

Labelled up (18):
ASAH1, ASPM, CBFB, CERKL, ELAVL2, FBXW11, FNDC8, FZD10, GDF2, GPS2, GREM1, KLHL34, LENEP, PACC1, PTCD1, SHOC1, SIGMAR1, TNIP1
